# lethal congenital contracture syndrome 7

Organism: Caenorhabditis elegans
Source: Alliance of Genome Resources disease annotations
Evidence codes: IEA electronic annotation

A lethal congenital contracture syndrome characterized by congenital distal joint contractures, polyhydramnios, reduced fetal movements, and severe motor paralysis leading to death early in the neonatal period that has material basis in homozygous mutation in the CNTNAP1 gene on chromosome 17q21.

Associated genes (1):
- nlr-1 (Neurexin like receptor 1): implicated via orthology, IEA based on CNTNAP1 (Hsa)

Identifier: DOID:0061263
Synonyms: LCCS7
Parent terms: is a lethal congenital contracture syndrome
